platelet degranulation
Bos taurus, Gene Ontology annotations

The regulated exocytosis of secretory granules containing preformed mediators such as histamine and serotonin by a platelet.

Identifier: GO:0002576
Synonyms: platelet exocytosis
Parent terms: is a regulated exocytosis; is a establishment of localization in cell
Child terms with annotated genes: serotonin secretion by platelet (2); protein secretion by platelet (1)
Aspect: biological process
Evidence codes: IEA electronic annotation

Genes annotated directly (1):
- PLEK (pleckstrin): involved in, IEA

Further genes annotated to more specific terms (2):
- FCER1G (Fc epsilon receptor Ig)
- SYK (spleen associated tyrosine kinase)
